Organism: Escherichia coli K-12
Source: Gene Ontology annotations
Aspect: biological process
Evidence codes: EXP inferred from experiment

Genes annotated directly (1):
- cbeA (cytoskeleton bundling-enhancing antitoxin CbeA): acts upstream of or within, EXP PMID:14594833

GO term: negative regulation of cell killing
Any process that stops, prevents, or reduces the frequency, rate or extent of cell killing.
Identifier: GO:0031342
Synonyms: down regulation of cell killing; down-regulation of cell killing; downregulation of cell killing
Parent terms: is a regulation of cell killing; is a negative regulation of cellular process
Regulates: negatively regulates cell killing
